microRNA set: trans-2-enoyl-CoA reductase (NADPH) activity (GO:0019166)
Species: Mus musculus
Database: miEAA, GO Annotations indirect mature

microRNAs (12):
mmu-miR-10a-5p mmu-miR-10b-5p mmu-miR-139-5p mmu-miR-205-5p mmu-miR-290a-5p mmu-miR-292a-5p mmu-miR-298-5p mmu-miR-3082-5p mmu-miR-339-5p mmu-miR-5135 mmu-miR-665-3p mmu-miR-706
